Organism: Homo sapiens
Source: Enrichr library Rummagene signatures
Set type: gene sets mined from supplementary tables of open-access papers
Resource: https://rummagene.com/

Labelled down (15):
- LOXL3 (lysyl oxidase like 3)
- DGAT2 (diacylglycerol O-acyltransferase 2)
- HACL1 (2-hydroxyacyl-CoA lyase 1)
- ITGB2 (integrin subunit beta 2)
- COL5A2 (collagen type V alpha 2 chain)
- SORBS1 (sorbin and SH3 domain containing 1)
- JUNB (JunB proto-oncogene, AP-1 transcription factor subunit)
- DHRS3 (dehydrogenase/reductase 3)
- HNMT (histamine N-methyltransferase)
- SMOC2 (SPARC related modular calcium binding 2)
- GGT7 (gamma-glutamyltransferase 7)
- SPARC (secreted protein acidic and cysteine rich)
- COL3A1 (collagen type III alpha 1 chain)
- HMGCS1 (3-hydroxy-3-methylglutaryl-CoA synthase 1)
- COL1A2 (collagen type I alpha 2 chain)

Set: PMC9538974-JCB 202111137 TableS3.xlsx-AD16 EX527 Down Genes GO BP-Unnamed 34
Study: PMC9538974
